# dorsal denticle

Organism: Drosophila melanogaster
Source: FlyBase phenotype annotations (phenotypic class, or the anatomical structure affected)

Large and pigmented denticle of the dorsal region of the larval cuticle. There is one row of denticles per segment. Posterior to it, there are two rows of cells that secrete smooth cuticle.

Genes whose perturbation gives this phenotype (5):
- hh (hedgehog): hh<8> PMID:8620835; hh<4> PMID:8620835; hh<ts2> PMID:10837029; 1 more
- lbe (ladybird early): lbe<hs.PJ> PMID:9006070
- lbl (ladybird late): lbl<hs.PJ> PMID:9006070
- sha (shavenoid): sha<VAI51> PMID:16322503
- wg (wingless): wg<l-12> (heat sensitive) PMID:11180811; wg<l-17> PMID:11180811

Identifier: FBbt:00005208
Synonyms: primary dorsal denticle
Parent terms: is a denticle
